Organism: Mus musculus
Source: miEAA, GO Annotations indirect mature

microRNAs (29):
- mmu-miR-294-3p
- mmu-miR-129-5p
- mmu-miR-5127
- mmu-miR-1192
- mmu-miR-129-2-3p
- mmu-miR-3085-3p
- mmu-miR-5125
- mmu-miR-412-3p
- mmu-miR-669b-5p
- mmu-miR-291a-3p
- mmu-miR-17-5p
- mmu-miR-105
- mmu-miR-3064-5p
- mmu-miR-3110-5p
- mmu-miR-5101
- mmu-miR-302d-3p
- mmu-miR-295-3p
- mmu-miR-302a-3p
- mmu-miR-1983
- mmu-miR-150-5p
- mmu-miR-703
- mmu-miR-495-3p
- mmu-miR-1896
- mmu-miR-302b-3p
- mmu-miR-3087-3p
- mmu-miR-3470b
- mmu-miR-129-1-3p
- mmu-miR-301b-3p
- mmu-miR-335-5p

microRNA set: maintenance of mitotic sister chromatid cohesion (GO:0034088)
